Organism: Homo sapiens
Source: Human Phenotype Ontology gene annotations

Genes with this phenotype in their diseases (34):
- ANG (angiogenin): Amyotrophic lateral sclerosis (ORPHA:803, very frequent)
- ANXA11 (annexin A11): Amyotrophic lateral sclerosis (ORPHA:803, very frequent)
- ATXN2 (ataxin 2): Amyotrophic lateral sclerosis (ORPHA:803, very frequent)
- CCNF (cyclin F): Amyotrophic lateral sclerosis (ORPHA:803, very frequent)
- CFAP410 (cilia and flagella associated protein 410): Amyotrophic lateral sclerosis (ORPHA:803, very frequent)
- CHCHD10 (coiled-coil-helix-coiled-coil-helix domain containing 10): Amyotrophic lateral sclerosis (ORPHA:803, very frequent)
- CHMP2B (charged multivesicular body protein 2B): Amyotrophic lateral sclerosis (ORPHA:803, very frequent)
- DAO (D-amino acid oxidase): Amyotrophic lateral sclerosis (ORPHA:803, very frequent)
- DCTN1 (dynactin subunit 1): Amyotrophic lateral sclerosis (ORPHA:803, very frequent)
- ERBB4 (erb-b2 receptor tyrosine kinase 4): Amyotrophic lateral sclerosis (ORPHA:803, very frequent)
- FIG4 (FIG4 phosphoinositide 5-phosphatase): Amyotrophic lateral sclerosis (ORPHA:803, very frequent)
- FUS (FUS DNA/RNA binding protein): Amyotrophic lateral sclerosis (ORPHA:803, very frequent)
- GLE1 (GLE1 RNA export mediator): Amyotrophic lateral sclerosis (ORPHA:803, very frequent)
- GLT8D1 (glycosyltransferase 8 domain containing 1): Amyotrophic lateral sclerosis (ORPHA:803, very frequent)
- HNRNPA1 (heterogeneous nuclear ribonucleoprotein A1): Amyotrophic lateral sclerosis (ORPHA:803, very frequent)
- LRP12 (LDL receptor related protein 12): Amyotrophic lateral sclerosis (ORPHA:803, very frequent)
- MATR3 (matrin 3): Amyotrophic lateral sclerosis (ORPHA:803, very frequent)
- NEFH (neurofilament heavy chain): Amyotrophic lateral sclerosis (ORPHA:803, very frequent)
- NEK1 (NIMA related kinase 1): Amyotrophic lateral sclerosis (ORPHA:803, very frequent)
- OPTN (optineurin): Amyotrophic lateral sclerosis (ORPHA:803, very frequent)
- PFN1 (profilin 1): Amyotrophic lateral sclerosis (ORPHA:803, very frequent)
- PRKAR1B (protein kinase cAMP-dependent type I regulatory subunit beta): PRKAR1B-related neurodegenerative dementia with intermediate filaments (ORPHA:412066)
- PRPH (peripherin): Amyotrophic lateral sclerosis (ORPHA:803, very frequent)
- RBM28 (RNA binding motif protein 28): ANE syndrome (ORPHA:157954, frequent)
- SOD1 (superoxide dismutase 1): Amyotrophic lateral sclerosis (ORPHA:803, very frequent)
- SQSTM1 (sequestosome 1): Amyotrophic lateral sclerosis (ORPHA:803, very frequent)
- TAF15 (TATA-box binding protein associated factor 15): Amyotrophic lateral sclerosis (ORPHA:803, very frequent)
- TARDBP (TAR DNA binding protein): Amyotrophic lateral sclerosis (ORPHA:803, very frequent)
- TBK1 (TANK binding kinase 1): Amyotrophic lateral sclerosis (ORPHA:803, very frequent)
- TREM2 (triggering receptor expressed on myeloid cells 2): Amyotrophic lateral sclerosis (ORPHA:803, very frequent)
- UBQLN2 (ubiquilin 2): Amyotrophic lateral sclerosis (ORPHA:803, very frequent)
- UNC13A (unc-13 homolog A): Amyotrophic lateral sclerosis (ORPHA:803, very frequent)
- VAPB (VAMP associated protein B and C): Amyotrophic lateral sclerosis (ORPHA:803, very frequent)
- VCP (valosin containing protein): Amyotrophic lateral sclerosis (ORPHA:803, very frequent)

Further genes annotated to more specific terms (36):
AGTPBP1 ALS2 ASAH1 ATP13A2 ATXN3 C9orf72 CEP126 CPLANE1 CYLD ERLIN1 EXOSC3 EXOSC8 EXOSC9 GNE HNRNPA2B1 IGHMBP2 KIF5A MAPT PSEN1 SETX SIGMAR1 SLC25A46 SMN1 SMN2 SORD
SPG11 SPTLC1 SPTLC2 SYNE1 TFG TIA1 TRMT2B TRPM7 TUBA4A UBA1 VRK1

Phenotype: Motor neuron atrophy
Wasting involving the motor neuron.
Identifier: HP:0007373
Synonyms: Motor neuron degeneration
Parent terms: is a Abnormal motor neuron morphology; is a Atrophy/Degeneration affecting the central nervous system
Child terms with annotated genes: Degeneration of anterior horn cells (21); Amyotrophic lateral sclerosis (53)
